# hsa-miR-4259

Organism: Homo sapiens
Source: Enrichr library TargetScan microRNA 2017
Set type: predicted targets of a microRNA
Resource: http://www.targetscan.org/

Genes (1969):
A1CF, AAK1, ABCC3, ABCC4, ABCC5, ABCD2, ABCF2, ABCF3, ABHD2, ABHD4, ABI2, ABI3, ABL2, ABLIM1, ABT1, ABTB2, ACADSB, ACAP3, ACKR4, ACOXL, ACSL4, ACSL6, ACTB, ACVR1, ACVR1C,
ADA, ADAM12, ADAM18, ADAMTS17, ADAMTS4, ADAMTS5, ADAMTS9, ADAMTSL5, ADARB2, ADAT1, ADAT2, ADCY1, ADCY2, ADD2, ADGRF5, ADGRG3, ADH6, ADIG, ADM2, ADO, ADPRH, ADPRS, ADRA1A, ADRA2A, ADTRP,
AEBP1, AEN, AFAP1, AFAP1L2, AFF1, AGO1, AGPAT4, AGPAT5, AGTR2, AK2, AKAP11, AKAP13, AKNA, AKT3, ALDH1A2, ALDH1L2, ALDH3A2, ALDH3B2, ALOX15B, ALPG, ALPK1, ALPK3, ALPP, AMDHD1, AMTN,
ANAPC13, ANGPT2, ANGPT4, ANKEF1, ANKRD33B, ANKRD36B, ANKRD6, ANKS1A, ANKS4B, ANO5, ANO7, ANTXR1, ANXA8, ANXA8L1, AP1AR, AP1B1, AP1G1, AP3M1, AP4S1, APC, APLN, APLP1, APLP2, APOA5, APOC2,
APOF, APRG1, AQP7, ARAP1, ARFGEF2, ARFIP2, ARHGAP19, ARHGAP20, ARHGAP25, ARHGAP27, ARHGAP28, ARHGAP30, ARHGAP32, ARHGAP5, ARHGAP6, ARHGEF11, ARHGEF12, ARHGEF15, ARHGEF26, ARHGEF28, ARHGEF37, ARHGEF38, ARHGEF39, ARHGEF6, ARID5B,
ARK2C, ARK2N, ARL17A, ARL4A, ARL4D, ARL5B, ARNT2, ARPP19, ARRDC2, ARSB, ARSD, ASB2, ASCL1, ASIC1, ASPH, ASXL2, ASXL3, ATAD1, ATCAY, ATF5, ATF7IP2, ATG12, ATG13, ATP2A2, ATP2B2,
ATP5MC3, ATP6V0A1, ATP8A2, ATPAF1, ATRNL1, ATXN7L1, ATXN7L3, AUP1, AWAT2, AXL, B3GALNT2, B3GALT5, B3GALT6, B3GAT3, B4GALT1, B4GALT6, BACH1, BAG1, BAHD1, BAP1, BBLN, BCAM, BCAP29, BCL2, BCL2L10,
BCL2L11, BCL2L15, BCO2, BCORL1, BEND2, BEND4, BEST1, BICD2, BICDL1, BLOC1S3, BLOC1S5, BMERB1, BMI1, BMP7, BORCS6, BRAP, BRF1, BRI3, BRIP1, BRPF3, BRSK1, BRWD1, BRWD3, BTG1, BTRC,
C10orf55, C10orf95, C11orf86, C11orf87, C15orf32, C16orf82, C18orf63, C1GALT1, C1orf115, C1orf198, C1orf21, C1QTNF3, C2CD2, C4orf46, C5orf22, C8A, C8orf44-SGK3, C8orf82, CACNA1D, CACNA1F, CACNA2D4, CACNG1, CACNG7, CACNG8, CACTIN,
CADPS2, CALCOCO2, CALML4, CALN1, CALU, CAND2, CASK, CASKIN2, CASP14, CASP2, CASQ2, CAV1, CBFA2T2, CBFA2T3, CBLN1, CBX4, CCDC106, CCDC146, CCDC152, CCDC170, CCDC174, CCDC184, CCDC87, CCL22, CCL5,
CCND3, CCNF, CCNG1, CCNI2, CCNJ, CCNJL, CCSER2, CCT6A, CD109, CD151, CD2BP2, CD4, CD40, CD46, CD5, CD79A, CD79B, CD84, CDC14B, CDC25C, CDC42EP3, CDC42EP4, CDC50A, CDC50B, CDH1,
CDH6, CDHR3, CDIP1, CDK16, CDK6, CDKAL1, CDKL2, CDKN2B, CDR2L, CDRT4, CDS2, CDYL2, CEACAM19, CEBPG, CELF5, CELSR1, CEMIP, CEMP1, CENATAC, CENPV, CEP126, CEP128, CEP170B, CEP250, CEP55,
CERS6, CETP, CFAP100, CFAP418, CFL2, CFLAR, CFTR, CGN, CHAD, CHIC1, CHM, CHMP1B, CHMP4B, CHN2, CHP2, CHPF, CHRM2, CHRNA2, CHST10, CHST15, CHST3, CHTF8, CIC, CILK1, CISD2,
CISH, CITED2, CLDN18, CLDND1, CLEC2D, CLMN, CLSPN, CLTCL1, CLU, CLVS1, CMKLR1, CMTM4, CMTR1, CMTR2, CNGA2, CNKSR3, CNN3, CNNM1, CNOT1, CNOT6L, CNTLN, CNTN4, COBL, COG3, COG5,
COG6, COIL, COL18A1, COL19A1, COL4A5, COL5A2, COL8A2, COLEC12, COLGALT2, COMMD3-BMI1, COMMD6, COMMD9, COQ8B, COX15, COX16, COX19, CPD, CPEB2, CPLANE1, CPLX4, CPNE2, CPSF7, CRACD, CREB5, CREBRF,
CRISP1, CRP, CRY2, CSF1R, CSNK1G1, CSRNP3, CT62, CTBS, CTCF, CTDSPL, CTNND1, CTSB, CTSV, CTXN2, CTXN3, CUL4B, CUX1, CUX2, CWC15, CX3CL1, CX3CR1, CXorf66, CYB5D1, CYBB, CYP19A1,
CYP20A1, CYP2S1, CYP3A4, CYP46A1, CYP4F22, CYP4F8, CYS1, CYSLTR2, CYTH2, CYTH3, DAAM2, DAG1, DAGLB, DBF4B, DBN1, DCAF1, DCAF10, DCAF15, DCAF17, DCAF5, DCBLD2, DCDC1, DCLK1, DCLK3, DCP2,
DCT, DCTN5, DCUN1D4, DDHD1, DDIT4L, DDN, DDX17, DDX51, DDX54, DECR2, DEDD, DEFB132, DENND5B, DERL3, DFFB, DGKB, DHFR, DIAPH2, DIDO1, DIPK2B, DIRAS2, DISC1, DISP2, DLL4, DNAAF9,
DNAJC16, DNAJC18, DNAJC21, DNAJC24, DNAL1, DNAL4, DNALI1, DNM1, DOCK5, DPP10, DPP9, DPY19L2, DPY19L3, DPYSL3, DR1, DRC11, DSCAML1, DSG2, DTX4, DUSP3, DUSP8, DVL3, DYNAP, DYRK1A, DZIP1,
E2F1, EAF1, EAPP, EBF4, ECE2, ECHDC1, EDDM3A, EEF2K, EEFSEC, EEIG2, EGFR, EGLN1, EHF, EI24, EID1, EIF2AK2, EIF2B1, EIF2S2, EIF4E3, EIF4EBP2, EIF4H, EIF5A2, ELAPOR2, ELF2, ELFN2,
ELMOD2, EMB, ENC1, ENDOD1, ENPP6, ENTPD1, ENTPD7, ENTREP2, ENY2, EP400, EPAS1, EPB41, EPB41L3, EPB41L4A, EPCIP, EPHA10, EPHA6, EPHB4, EPHX1, EPOP, ERAP1, ERBB4, ERC1, ERC2, ERCC4,
ERGIC2, ERICH3, ESYT1, ESYT3, ETV4, ETV6, EXOC2, EXOC3L4, EXT1, EYA4, F11R, F2RL2, F9, FA2H, FADS2, FAF2, FAM107A, FAM110C, FAM120C, FAM131B, FAM131C, FAM163A, FAM168A, FAM217A, FAM217B,
FAM219B, FAM222B, FAM53B, FAM76A, FAM8A1, FASTKD2, FAT1, FBXL13, FBXO28, FBXO36, FBXO38, FBXO39, FBXO41, FBXW2, FBXW8, FCER1G, FCRL4, FCRL5, FERMT1, FERRY3, FGD6, FGF11, FGF17, FGFRL1, FIBCD1,
FILIP1, FKBP10, FKBP5, FKBP7, FKBP8, FLI1, FLOT2, FLRT2, FLT3LG, FLT4, FLVCR1, FMN1, FMN2, FMNL3, FNDC1, FNIP1, FNTA, FOLR1, FOXA3, FOXI1, FOXK2, FOXL2NB, FOXO1, FOXP4, FPGT-TNNI3K,
FRAS1, FRMD4A, FRMPD4, FSTL4, FUT1, FUT2, FXR1, FXR2, FYCO1, FZD3, FZD4, G6PC2, GABRA1, GABRA4, GABRA5, GABRB3, GAL3ST4, GALNT4, GALNT7, GANC, GARIN5B, GAS1, GAS7, GATAD2A, GATAD2B,
GATC, GCC1, GFAP, GFPT1, GFRA1, GFRA4, GGA3, GGCX, GGT5, GHR, GID8, GIGYF2, GINS2, GINS4, GIPC3, GJB2, GK, GKN2, GLI3, GLIPR1, GLRA2, GLRX3, GLT8D2, GLUL, GLYAT,
GMFB, GMNC, GNAO1, GNAT1, GNB1, GNG12, GNG4, GNRHR, GOLGA3, GOLPH3L, GORASP1, GPA33, GPAT3, GPC4, GPC6, GPHB5, GPKOW, GPLD1, GPM6B, GPR119, GPR173, GPR26, GPR3, GPR55, GPR83,
GPRC5B, GPRIN3, GPT2, GRIA1, GRID1, GRIK2, GRIK3, GRIN2A, GRIN3A, GRK3, GRM2, GRM5, GRPEL1, GRPEL2, GSE1, GSKIP, GSTM3, GTF2H5, GTF3C4, GTPBP1, GUCY2C, GYG2, GYS1, GYS2, H3-3B,
H6PD, HACL2, HAPLN4, HAPSTR1, HAVCR2, HBB, HCCS, HCFC1, HCN1, HCRT, HCST, HDX, HECTD3, HELZ, HES2, HES7, HHAT, HIGD1A, HILPDA, HIP1, HIPK2, HK1, HMGA1, HMGN5, HNF1A,
HNRNPUL1, HNRNPUL2, HOMER1, HOMER3, HOOK3, HOXA3, HOXA6, HOXA7, HOXB5, HOXB9, HOXC13, HOXC5, HP1BP3, HPD, HPDL, HPSE2, HRH4, HS2ST1, HS3ST1, HS3ST2, HS6ST1, HS6ST2, HS6ST3, HSBP1, HSD11B1L,
HSD11B2, HSD3B2, HSF5, HSPB6, HSPG2, HTR3E, HTR7, HTRA1, HUS1, HUWE1, HYCC1, HYCC2, ICMT, ID3, IDI1, IER3, IFI27, IFIT5, IFNG, IFT140, IGF1, IGF1R, IGF2, IGFBP5, IGLL5,
IGSF9B, IHH, IL17RA, IL17RD, IL18BP, IL1B, IL1RN, IL2RB, IL31RA, IL33, ILDR2, IMP3, INA, INAVA, ING5, INIP, INKA2, INO80D, INS-IGF2, INSL6, INSYN2A, INSYN2B, IP6K1, IPMK, IPO9,
IQCB1, IQCE, IQGAP3, IQSEC3, IRAG1, IRAG2, IRF2BPL, IRF9, IRGQ, ISLR, ISYNA1, ITCH, ITGA7, ITGAV, ITPRIPL2, ITSN1, JCAD, JDP2, JHY, JMJD6, JPH4, KAT2B, KAT6A, KAT7, KATNB1,
KAZN, KBTBD3, KCNA1, KCNE5, KCNIP2, KCNJ10, KCNJ11, KCNK6, KCNMA1, KCNN3, KCNQ4, KCNRG, KCNT1, KCNV1, KCTD10, KCTD15, KCTD16, KCTD18, KCTD2, KCTD7, KCTD8, KDELR3, KDM3A, KDM4E, KDR,
KHDRBS2, KIAA0930, KIAA1143, KIAA1328, KIAA1671, KIAA1755, KIDINS220, KIF1B, KIF1C, KIF20B, KIF21B, KIF24, KIF3A, KITLG, KLF11, KLF13, KLF4, KLHL20, KLHL24, KLHL31, KLHL6, KLHL7, KLHL9, KLRD1, KMT2A,
KMT2D, KPNA1, KPNA6, KPRP, KRABD3, KRT31, KRT72, KRT81, KRTAP4-4, KSR2, KYAT3, LAMP5, LARP1, LARP4, LCE1E, LCN10, LCORL, LDAH, LDB3, LDHA, LEPROT, LGALS8, LGI3, LGR4, LHFPL1,
LHX1, LIM2, LIMA1, LIMD1, LIMK2, LIMS1, LINC02693, LMCD1, LMOD1, LONP2, LOXL4, LPP, LRATD1, LRATD2, LRCH1, LRP1, LRP12, LRP2BP, LRP8, LRRC10, LRRC27, LRRC56, LRRC59, LRRK1, LRRTM2,
LSAMP, LSM10, LSM11, LSM12, LURAP1L, LUZP2, LYN, LYPLA1, LYPLA2, LYRM1, LYRM7, LYSMD1, LZTFL1, LZTS1, MAEL, MAFG, MAGI2, MAGI3, MAK16, MALT1, MAML3, MAN2A2, MAOA, MAP1A, MAP1B,
MAP6, MAP7D3, MAPK14, MAPK4, MAPK7, MAPK8IP1, MARCHF4, MASP1, MASP2, MATCAP2, MAVS, MAX, MBD1, MBD2, MBD4, MCC, MCFD2, MCL1, MCTS1, MDGA1, MED12L, MED14, MED20, MED22, MEF2D,
MEGF10, MEGF8, MEGF9, MEN1, MEOX1, METTL9, MFF, MIA3, MIB1, MICU3, MID2, MIEF1, MIER1, MIR646HG, MLF1, MLH3, MMP19, MMP25, MOBP, MOCS1, MON1B, MPIG6B, MPRIP, MRAS, MRPL10,
MRPL19, MRPL22, MRPL24, MRPL35, MRPL36, MRPL49, MRPL52, MRPS14, MRPS18C, MRPS25, MRPS34, MRTFB, MSC, MSI1, MSL3, MSR1, MSRB2, MTHFR, MTHFS, MTMR10, MTMR3, MTMR6, MTNR1B, MTR, MTRF1L,
MUC20, MUC21, MUCL1, MYADM, MYADML2, MYB, MYCL, MYEF2, MYEOV, MYNN, MYO10, MYO1D, MYO1E, MYO1F, MYO5A, MYO5B, MYOM1, MYOM3, MYOT, MYT1, N4BP1, NAA15, NAA35, NAA38, NAA40,
NABP1, NAGPA, NAGS, NAIF1, NAMPT, NAPB, NAPG, NAT2, NAV1, NAV2, NBL1, NCALD, NCAPH, NCCRP1, NCEH1, NCKAP5, NCMAP, NCOA1, NCOA2, NCOR1, NDEL1, NDRG3, NECAB1, NEDD4, NEGR1,
NELL2, NETO1, NEUROD4, NFAM1, NFASC, NFKB2, NFX1, NHLH1, NHLRC3, NIPAL3, NIPBL, NKAIN1, NKAIN3, NKD1, NKRF, NKTR, NLK, NLN, NME4, NOL6, NOL9, NOVA2, NOX4, NPAS3, NPM2,
NPNT, NPY1R, NPY2R, NRARP, NRIP3, NRSN2, NRXN2, NSD1, NSD2, NSF, NSUN5, NT5DC3, NT5E, NTSR1, NUDC, NUDT19, NUFIP2, NUP43, NUTM2D, NXF3, NXPE3, OAS2, OCLN, ODR4, OLFML1,
OLFML2A, ONECUT2, OPA3, OPN5, OPRM1, OR12D3, ORAI2, OSBP, OSGIN2, OSMR, OTP, OTUB2, OTUD6A, OXCT1, P2RX1, P2RX7, P2RY13, P2RY6, PADI1, PAG1, PAGR1, PAH, PAICS, PAIP1, PAIP2B,
PALM, PALM2AKAP2, PAMR1, PANK1, PANK3, PANX2, PAPPA, PAPPA2, PAQR4, PAQR5, PARP10, PARP8, PARP9, PASD1, PATZ1, PAX5, PAX7, PCARE, PCDH15, PCDH7, PCDHA1, PCDHA10, PCDHA11, PCDHA12, PCDHA13,
PCDHA2, PCDHA3, PCDHA4, PCDHA5, PCDHA6, PCDHA7, PCDHA8, PCDHA9, PCDHAC1, PCDHAC2, PCK2, PCLO, PCSK2, PCYT1B, PCYT2, PDE10A, PDE3A, PDE4D, PDE6A, PDE7B, PDGFRA, PDIA3, PDIK1L, PDK2, PDK3,
PDPK1, PDPR, PDXDC1, PDZD7, PEA15, PEG10, PELI2, PELI3, PER2, PERP, PGLYRP4, PGM2L1, PGM3, PHACTR1, PHACTR4, PHAX, PHETA2, PHF14, PHF19, PHF6, PHGDH, PHKB, PHOSPHO1, PHOX2A, PI4K2A,
PI4KB, PIGU, PIGZ, PIK3CD, PIKFYVE, PITHD1, PKDREJ, PKHD1L1, PKIA, PLA2G2D, PLCD4, PLCG2, PLEKHA8, PLEKHM3, PLIN5, PLP1, PLPBP, PLPP5, PLS1, PLVAP, PLXDC1, PML, PNMA2, PNMA3, PNMA8A,
PNPO, POC1B-GALNT4, POFUT1, POGLUT1, POLH, POLI, POLR2C, POLR3A, POLR3H, POP1, POP4, POTEF, POTEM, POU2F1, PPARD, PPARGC1B, PPIE, PPM1D, PPM1E, PPM1L, PPM1N, PPP1CB, PPP1R10, PPP1R3G, PPP1R9A,
PPP3R1, PPP6R2, PPT2, PRDM1, PRIMA1, PRKACA, PRKAG1, PRKCA, PRKCB, PRKCE, PRKCG, PRKN, PRLHR, PRLR, PROCR, PROM2, PRP4K, PRPF38A, PRPF38B, PRPF40A, PRR11, PRR29, PRRG1, PRRG3, PRRT2,
PRRX1, PRSS16, PRSS23, PRSS53, PRTG, PSD4, PSKH1, PSMA1, PSMB2, PSMD11, PSME4, PTAR1, PTBP3, PTGER3, PTGFRN, PTGIR, PTGIS, PTGR3, PTPN11, PTPN14, PTPN7, PTPRA, PTPRC, PTPRT, PTRH2,
PXN, PYCR3, PYGO2, PYM1, QNG1, QPRT, QRSL1, QTMAN, R3HCC1, R3HDM1, RAB24, RAB27B, RAB28, RAB3A, RAB3B, RAB3GAP2, RAB4B, RABL3, RAC2, RACGAP1, RAD18, RAD23A, RAD50, RAD51D, RANBP3,
RAP1GAP2, RAP2B, RAPGEF3, RAPGEF5, RASAL2, RASL10A, RASSF6, RAX, RBBP9, RBFOX3, RBL2, RBM18, RBM20, RBM23, RBM25, RBM33, RBM38, RBM43, RBM4B, RBMS2, RBMS3, RBMX, RBMXL1, RBMXL2, RC3H1,
RCE1, RDH10, RDH5, RECK, RELA, REPS2, RERE, RERG, RETREG3, RFFL, RFX5, RGL3, RGS21, RGS6, RHO, RHOA, RHOBTB2, RIBC1, RILPL1, RIMKLA, RIMKLB, RIMS2, RNASEH2C, RND2, RNF185,
RNF216, RNF24, RNF39, RNF41, RNF44, RNF7, RNF8, ROBO2, ROMO1, RORA, RORC, RPAP2, RPL36A, RPS6KA2, RPS6KA3, RPS6KL1, RPUSD4, RRBP1, RRM2, RRP15, RRP7A, RTBDN, RTF1, RTL10, RTL6,
RTL8A, RTL9, RUFY3, SAA2, SACK1H, SAMD4B, SAMD8, SAMSN1, SASH3, SAT1, SBNO1, SC5D, SCAI, SCAMP4, SCGB1A1, SCGB2A2, SCN2B, SCN3A, SCN3B, SCN4A, SCN8A, SCN9A, SCNM1, SCNN1A, SCP2,
SCRT2, SDK1, SEC13, SEC14L2, SEC14L3, SEC22A, SEC23IP, SEC24C, SEC62, SEC63, SECISBP2L, SELENOV, SELPLG, SEMA4B, SEMA4G, SEMA5A, SEPSECS, SEPTIN11, SEPTIN14, SEPTIN8, SERF2, SERHL2, SERINC1, SERINC3, SERPINE1,
SERPINH1, SETD7, SETDB2, SF1, SFMBT2, SFRP5, SFTA3, SFTPB, SFXN3, SGCD, SGK3, SGO1, SGTB, SH2D1B, SH2D4B, SH3GL1, SH3GLB1, SH3PXD2A, SH3PXD2B, SH3RF1, SH3TC2, SHC3, SHFL, SHISA9, SHROOM4,
SIGLEC1, SIGLECL1, SIK2, SIK3, SIM1, SIN3A, SIN3B, SIRPA, SIRPB1, SIRPG, SKA3, SKI, SLA, SLC10A1, SLC10A7, SLC14A1, SLC17A7, SLC1A1, SLC1A2, SLC1A5, SLC24A3, SLC25A26, SLC25A3, SLC25A33, SLC25A4,
SLC25A42, SLC25A53, SLC26A1, SLC29A1, SLC2A10, SLC2A4, SLC30A4, SLC30A6, SLC30A7, SLC30A9, SLC31A1, SLC34A2, SLC35B4, SLC36A1, SLC36A2, SLC36A3, SLC39A10, SLC39A11, SLC39A3, SLC39A4, SLC45A2, SLC45A3, SLC46A1, SLC52A1, SLC52A3,
SLC66A1LP, SLC6A20, SLC7A1, SLC7A2, SLC7A6, SLC7A8, SLC8A2, SLC8A3, SLC9A5, SLCO2B1, SLCO4C1, SLCO6A1, SLFN13, SLITRK5, SLN, SLTM, SMAD2, SMAD4, SMARCC2, SMC4, SMC6, SMPD3, SMYD1, SNAP29, SNAP47,
SNCA, SNHG28, SNN, SNPH, SNTB2, SNX18, SNX30, SOCS4, SORCS1, SOST, SOX12, SOX13, SOX2, SP7, SPATA20, SPATA31C2, SPATA31D3, SPATA31D4, SPATA31F1, SPCS3, SPDYA, SPECC1L, SPEF2, SPEN, SPHKAP,
SPIN3, SPINK4, SPNS2, SPRED1, SPRY2, SPRY4, SPRYD4, SPTB, SPTLC1, SRD5A2, SREK1IP1, SRGAP1, SRPRA, SRPRB, SRRM2, SSH2, SSPOP, SSR1, SSR3, SSTR1, SSX2IP, SSX5, ST14, ST20-MTHFS, ST6GALNAC4,
ST8SIA3, STAC2, STAG3L4, STAMBP, STAT1, STAU1, STC1, STIM1, STK10, STK38, STK38L, STMN1, STMN2, STON1, STRIP2, STRN, STX17, STXBP1, STXBP5L, SUFU, SULT1C2, SUPT3H, SUSD5, SV2A, SV2B,
SVOP, SYN2, SYNDIG1L, SYNGR1, SYNJ1, SYNJ2BP, SYNJ2BP-COX16, SYNPO, SYP, SYT1, SYT13, SYT14, SYT7, TAB3, TAF12, TAF7L, TAF8, TAGAP, TAGLN, TBC1D13, TBC1D22B, TBC1D24, TBC1D4, TBC1D9B, TBCE,
TBX19, TBXA2R, TBXT, TCAF1, TCEAL3, TCEAL5, TCEAL6, TCEANC2, TCF21, TDP2, TDRD10, TDRKH, TENM1, TENM2, TENM4, TENT5C, TENT5D, TEP1, TERF2, TEX261, TFAM, TFRC, TGIF2, TGOLN2, THEM4,
THRA, THSD4, THUMPD3, TIAM1, TIGAR, TIMM10B, TLCD3B, TLCD4, TLR7, TM9SF4, TMCC3, TMED2, TMED5, TMED7, TMEM106B, TMEM132E-DT, TMEM144, TMEM14EP, TMEM151B, TMEM161B, TMEM184A, TMEM184C, TMEM201, TMEM213, TMEM242,
TMEM255A, TMEM33, TMEM43, TMEM50B, TMEM52B, TMEM63C, TMEM68, TMEM97, TMOD4, TMPRSS11A, TMPRSS3, TMUB2, TNFRSF10B, TNFRSF12A, TNFRSF8, TNFRSF9, TNNI1, TNNI3K, TNRC6A, TNRC6C, TOMM34, TOR1AIP2, TOX4, TP53INP1, TP53INP2,
TP63, TPD52L1, TPM3, TPM4, TPMT, TRAF1, TRAPPC1, TRAPPC10, TRAPPC11, TRAPPC14, TRDMT1, TREML4, TRIB1, TRIL, TRIM14, TRIM26, TRIM27, TRIM33, TRIM40, TRIM6, TRMT10B, TRMT10C, TRMT5, TRPM7, TRUB2,
TSC1, TSEN2, TSHZ2, TSPAN12, TSPAN18, TSPAN33, TSPEAR, TSPYL1, TTBK1, TTC19, TTC28, TTC31, TTLL11, TTLL6, TTPAL, TUB, TUBB4A, TUBB6, TUBGCP3, TULP4, TUSC1, TVP23C-CDRT4, TYW3, TYW5, UAP1,
UBA1, UBB, UBD, UBE2D2, UBE2D4, UBE2H, UBE2K, UBE2W, UBTF, UBXN4, UCK1, UCK2, UFD1, UFM1, UNC13A, UNC5C, UQCC1, URM1, USB1, USF3, USH1G, USP2, USP3, USP31, USP40,
USP51, USP53, USP54, UTRN, UVRAG, VAMP4, VANGL1, VAPA, VAPB, VAT1, VAT1L, VAX1, VCF1, VCL, VDR, VGLL2, VIPR2, VNN1, VPS26B, VPS33B, VPS53, VSIR, VSTM4, VSX2, VTCN1,
VTI1A, VWA5B1, WASL, WBP1, WBP1L, WDFY1, WDR33, WDR46, WDR64, WDR81, WDR91, WFDC10A, WHAMM, WIPF2, WNK3, WNT3, WNT6, WWC1, XAF1, XDH, XG, XKR4, XKR8, XPO4, XPO5,
XRCC3, YAF2, YTHDC1, YWHAB, ZBED10P, ZBP1, ZBTB18, ZBTB21, ZBTB22, ZBTB38, ZBTB39, ZBTB40, ZBTB44, ZBTB7B, ZC3H7B, ZCCHC17, ZCCHC3, ZDHHC15, ZDHHC17, ZDHHC2, ZDHHC20, ZDHHC21, ZDHHC22, ZDHHC3, ZFP14,
ZFP41, ZFP91, ZFTA, ZFX, ZFYVE1, ZKSCAN1, ZKSCAN2, ZMAT3, ZMYM2, ZNF112, ZNF175, ZNF177, ZNF195, ZNF197, ZNF20, ZNF213, ZNF22-AS1, ZNF248, ZNF276, ZNF292, ZNF300, ZNF319, ZNF33A, ZNF33B, ZNF37A,
ZNF385C, ZNF449, ZNF480, ZNF483, ZNF490, ZNF512, ZNF518B, ZNF519, ZNF529, ZNF544, ZNF549, ZNF554, ZNF559-ZNF177, ZNF562, ZNF569, ZNF578, ZNF585A, ZNF585B, ZNF609, ZNF614, ZNF624, ZNF641, ZNF678, ZNF687, ZNF691,
ZNF697, ZNF70, ZNF705A, ZNF705D, ZNF714, ZNF746, ZNF772, ZNF780B, ZNF785, ZNF81, ZNF831, ZNF84, ZNF90, ZNRF1, ZSCAN25, ZSCAN30, ZWINT, ZXDB, ZXDC
